Phenotype: resistance to chemicals: increased (dimethyl diselenide)
Species: Saccharomyces cerevisiae S288C
Database: Saccharomyces Genome Database phenotype annotations
Parent terms: is a resistance to chemicals: increased

Genes whose perturbation gives this phenotype (2):
- CYS3 (cystathionine gamma-lyase CYS3): null, classical genetics, cysteine (100μM), high level resistance; GI50, the concentration that reduces cell growth by 50%, increased from 1 μM  PMID:33668124
- MET17 (bifunctional cysteine synthase/O-acetylhomoserine aminocarboxypropyltransferase MET17): null, classical genetics, cysteine (100μM), high level resistance; GI50, the concentration that reduces cell growth by 50%, increased from 1 μM  PMID:33668124
